Organism: Sus scrofa
Source: Gene Ontology annotations
Aspect: molecular function
Evidence codes: IBA biological aspect of ancestor; IEA electronic annotation

Genes annotated directly (4):
- TLR1: enables, IBA; IEA
- TIRAP (TIR domain containing adaptor protein): enables, IBA; IEA
- TLR6: enables, IBA; IEA
- TLR10: enables, IBA

GO term: Toll-like receptor 2 binding
Binding to a Toll-like 2 protein, a pattern recognition receptor that binds microbial pattern motifs to initiate an innate immune response.
Identifier: GO:0035663
Synonyms: TLR2 binding
Parent terms: is a Toll-like receptor binding
